Organism: Homo sapiens
Source: Alliance of Genome Resources disease annotations
Evidence codes: IAGP association of genotype and phenotype

Associated genes (1):
- WT1 (WT1 transcription factor): implicated, IAGP

Disease: nephrotic syndrome type 4
A familial nephrotic syndrome that has material basis in heterozygous mutation in the WT1 gene on chromosome 11p13.
Identifier: DOID:0080383
Synonyms: NPHS4
Parent terms: is a autosomal dominant disease; is a familial nephrotic syndrome
